# silver ion transmembrane transporter activity

Organism: Mus musculus
Source: Gene Ontology annotations
Aspect: molecular function
Evidence codes: IDA direct assay; IEA electronic annotation; ISO sequence orthology

Enables the transfer of silver (Ag+) ions from one side of a membrane to the other.

Genes annotated directly (1):
- Slc31a1 (solute carrier family 31, member 1): enables, IDA PMID:20569931; IEA; ISO

Identifier: GO:0015080
Synonyms: silver transporter activity
Parent terms: is a transition metal ion transmembrane transporter activity
